Organism: Danio rerio
Source: Alliance of Genome Resources disease annotations
Evidence codes: IEA electronic annotation

Associated genes (1):
- tom1 (target of myb1 membrane trafficking protein): implicated via orthology, IEA based on TOM1 (Hsa)

Disease: immunodeficiency 85
A primary immunodeficiency disease characterized by onset of atopic eczema and recurrent respiratory infections in the first decade of life that has material basis in heterozygous mutation in the TOM1 gene on chromosome 22q12.
Identifier: DOID:0061055
Synonyms: IMD85; immunodeficiency 85 and autoimmunity
Parent terms: is a autosomal dominant disease; is a autoimmune disease; is a primary immunodeficiency disease
